gpx2
Homo sapiens, Harmonizome dataset GeneRIF Biological Term Annotations

glutathione peroxidase 2. This gene is a member of the glutathione peroxidase family and encodes a selenium-dependent glutathione peroxidase that is one of two isoenzymes responsible for the majority of the glutathione-dependent hydrogen peroxide-reducing activity in the epithelium of the gastrointestinal tract. The protein encoded by this locus contains a selenocysteine (Sec) residue encoded by the UGA codon, which normally signals translation termination. Alternatively spliced transcript variants have been described. [provided by RefSeq, Feb 2012] (NCBI Entrez Gene Database, 2877)

Set type: biological term
Association: gene-biological term associations from literature-supported statements describing functions of genes
Measurement: association by literature curation

Genes (11):
GPX2 GSTP1 MIR185 PTGES PTGS2 SEPHS2 SOD2 TP53 TP63 TXNRD2 TXNRD3
